amyloid-beta formation
Gallus gallus, Gene Ontology annotations

The generation of amyloid-beta by cleavage of the amyloid precursor protein (APP).

Identifier: GO:0034205
Synonyms: beta-amyloid formation; beta-amyloid polypeptide formation from amyloid precursor protein; beta-amyloid polypeptide formation from APP
Parent terms: is a amyloid precursor protein catabolic process; is a amyloid-beta metabolic process
Aspect: biological process
Evidence codes: IBA biological aspect of ancestor; IEA electronic annotation; ISS sequence or structural similarity

Genes annotated directly (4):
- LOC121107589 (uncharacterized LOC121107589): involved in, IBA
- PSEN1 (presenilin 1): involved in, IBA; IEA; ISS
- APH1B (aph-1 homolog B, gamma-secretase subunit): involved in, IBA
- PSEN2 (presenilin 2): involved in, IBA; IEA; ISS

Genes annotated directly: involved in, IEA (4):
PSENEN, APOA1, BACE1, NCSTN
